histone deacetylase activity
Bos taurus, Gene Ontology annotations

Removal of an acetyl group from a lysine residue in a histone.

Identifier: GO:0004407
Synonyms: histone deacetylase activity (NAD-independent)
Parent terms: is a protein lysine deacetylase activity; is a histone modifying activity
Child terms with annotated genes: histone deacetylase activity, NAD-dependent (6); histone H3K deacetylase activity (3); histone H4K deacetylase activity (3); histone deacetylase activity, hydrolytic mechanism (10)
Aspect: molecular function
Evidence codes: IBA biological aspect of ancestor; IEA electronic annotation; ISS sequence or structural similarity

Genes annotated directly (7):
- HDAC1 (histone deacetylase 1): enables, IEA; ISS; IBA
- HDAC3 (histone deacetylase 3): enables, IEA; IBA
- HDAC4 (histone deacetylase 4): enables, IEA; IBA
- HDAC8 (histone deacetylase 8): enables, IEA; IBA; ISS
- MIER1 (MIER1 transcriptional regulator): contributes to, IEA
- SIRT4 (sirtuin 4): enables, IBA
- SUDS3 (SDS3 homolog, SIN3A corepressor complex component): contributes to, ISS; IEA

Genes annotated directly: enables, IEA (9):
HDAC2 HDAC11 HDAC7 HDAC9 HDAC10 SIRT1 HDAC6 SIRT2 HDAC5

Further genes annotated to more specific terms (4):
- SIRT3 (sirtuin 3)
- SIRT5 (sirtuin 5)
- SIRT6 (sirtuin 6)
- SIRT7 (sirtuin 7)
